Set: PMC8638100-13045 2021 1211 MOESM2 ESM.docx-1-CAMTA1 CAMTA1
Species: Homo sapiens
Database: Enrichr library Rummagene transcription factors
Study: PMC8638100
Set type: gene sets mined from supplementary tables of open-access papers
Resource: https://rummagene.com/

Genes (99):
- CASP8 (caspase 8)
- CPEB3 (cytoplasmic polyadenylation element binding protein 3)
- CTNNB1 (catenin beta 1)
- CCR7 (C-C motif chemokine receptor 7)
- CIITA (class II major histocompatibility complex transactivator)
- COL2A1 (collagen type II alpha 1 chain)
- CEP89 (centrosomal protein 89)
- CRTC3 (CREB regulated transcription coactivator 3)
- CDKN1A (cyclin dependent kinase inhibitor 1A)
- CRLF2 (cytokine receptor like factor 2)
- CHIC2 (cysteine rich hydrophobic domain 2)
- CDK12 (cyclin dependent kinase 12)
- CHEK2 (checkpoint kinase 2)
- CHCHD7 (coiled-coil-helix-coiled-coil-helix domain containing 7)
- CDK4 (cyclin dependent kinase 4)
- CCNB1IP1 (cyclin B1 interacting protein 1)
- CBFA2T3 (CBFA2/RUNX1 partner transcriptional co-repressor 3)
- CCND3 (cyclin D3)
- CCDC6 (coiled-coil domain containing 6)
- CNTNAP2 (contactin associated protein 2)
- CHEK1 (checkpoint kinase 1)
- CDK8 (cyclin dependent kinase 8)
- CRNKL1 (crooked neck pre-mRNA splicing factor 1)
- CDH10 (cadherin 10)
- CUX1 (cut like homeobox 1)
- CNBP (CCHC-type zinc finger nucleic acid binding protein)
- CYP17A1 (cytochrome P450 family 17 subfamily A member 1)
- CCNC (cyclin C)
- CD79B (CD79b molecule)
- CANT1 (calcium activated nucleotidase 1)
- CTNND1 (catenin delta 1)
- CARS1 (cysteinyl-tRNA synthetase 1)
- CYP2C19 (cytochrome P450 family 2 subfamily C member 19)
- CD28 (CD28 molecule)
- CTNNA1 (catenin alpha 1)
- CD36 (CD36 molecule (CD36 blood group))
- CDKN2B (cyclin dependent kinase inhibitor 2B)
- CDH1 (cadherin 1)
- CTNNA2 (catenin alpha 2)
- CCT6B (chaperonin containing TCP1 subunit 6B)
- CDKN2C (cyclin dependent kinase inhibitor 2C)
- CNTRL (centriolin)
- CREBBP (CREB binding lysine acetyltransferase)
- CKS1B (CDC28 protein kinase regulatory subunit 1B)
- CREB1 (cAMP responsive element binding protein 1)
- CARD11 (caspase recruitment domain family member 11)
- CCNE1 (cyclin E1)
- CSMD3 (CUB and Sushi multiple domains 3)
- CEBPA (CCAAT enhancer binding protein alpha)
- CXCR4 (C-X-C motif chemokine receptor 4)
- CNOT3 (CCR4-NOT transcription complex subunit 3)
- CYLD (CYLD lysine 63 deubiquitinase)
- CTCF (CCCTC-binding factor)
- COL3A1 (collagen type III alpha 1 chain)
- CRTC1 (CREB regulated transcription coactivator 1)
- CCR4 (C-C motif chemokine receptor 4)
- CCND2 (cyclin D2)
- CD274 (CD274 molecule)
- CSF1R (colony stimulating factor 1 receptor)
- CDK6 (cyclin dependent kinase 6)
- CREB3L2 (cAMP responsive element binding protein 3 like 2)
- CTNND2 (catenin delta 2)
- CD74 (CD74 molecule)
- CD22 (CD22 molecule)
- COL1A1 (collagen type I alpha 1 chain)
- CBLB (Cbl proto-oncogene B)
- CYP2C18 (cytochrome P450 family 2 subfamily C member 18)
- CLTC (clathrin heavy chain)
- CRKL (CRK like proto-oncogene, adaptor protein)
- CDKN2A (cyclin dependent kinase inhibitor 2A)
- CCND1 (cyclin D1)
- CDX2 (caudal type homeobox 2)
- CD79A (CD79a molecule)
- CDC73 (cell division cycle 73)
- CPS1 (carbamoyl-phosphate synthase 1)
- CSF3R (colony stimulating factor 3 receptor)
- CLIP1 (CAP-Gly domain containing linker protein 1)
- CNBD1 (cyclic nucleotide binding domain containing 1)
- CHD2 (chromodomain helicase DNA binding protein 2)
- CUL4A (cullin 4A)
- CREB3L1 (cAMP responsive element binding protein 3 like 1)
- CASP9 (caspase 9)
- CBL (Cbl proto-oncogene)
- CASP3 (caspase 3)
- CYP2C9 (cytochrome P450 family 2 subfamily C member 9)
- CIC (capicua transcriptional repressor)
- COX6C (cytochrome c oxidase subunit 6C)
- CHD4 (chromodomain helicase DNA binding protein 4)
- CLP1 (cleavage factor polyribonucleotide kinase subunit 1)
- CD209 (CD209 molecule)
- CBLC (Cbl proto-oncogene C)
- CUL3 (cullin 3)
- CDKN1B (cyclin dependent kinase inhibitor 1B)
- CYSLTR2 (cysteinyl leukotriene receptor 2)
- CD70 (CD70 molecule)
- CBFB (core-binding factor subunit beta)
- CDH11 (cadherin 11)
- CDH17 (cadherin 17)
- CHST11 (carbohydrate sulfotransferase 11)
